caudal vesicle of iSNSP
Drosophila melanogaster, Alliance of Genome Resources curated wild-type expression

One of the three iSNSP pouches at embryonic stage 12, located in a intermediate position. It has around 25 cells. At stage 15, it has lost its epithelial structure and forms a cluster of cells. Half of these cells remains at the junction between the esophagus and proventriculus and develop into the proventricular ganglion. The other half migrates dorsally and anteriorly along the esophagus and possibly contributes to the frontal and/or hypocerebral ganglion.

Identifier: FBbt:00001074
Synonyms: caudal pouch of iSNSP
Parent terms: is a invaginating stomatogastric nervous system precursor

Genes expressed here (1):
- ab (abrupt): (embryonic stage 13, in situ reporter) PMID:8575623; (embryonic stage 13, in situ reporter) PMID:7884047; 10 more
